Organism: Homo sapiens
Source: Gene Ontology annotations
Aspect: biological process
Evidence codes: IDA direct assay

Genes annotated directly (1):
- CD84 (CD84 molecule): involved in, IDA PMID:22068234

GO term: negative regulation of granulocyte macrophage colony-stimulating factor production
Any process that stops, prevents, or reduces the frequency, rate, or extent of granulocyte macrophage colony-stimulating factor production.
Identifier: GO:0032685
Synonyms: down regulation of granulocyte macrophage colony-stimulating factor production; down-regulation of granulocyte macrophage colony-stimulating factor production; downregulation of granulocyte macrophage colony-stimulating factor production; negative regulation of GM-CSF production; negative regulation of granulocyte macrophage colony stimulating factor production
Parent terms: is a negative regulation of cytokine production; is a regulation of granulocyte macrophage colony-stimulating factor production; is a negative regulation of protein metabolic process
Regulates: negatively regulates granulocyte macrophage colony-stimulating factor production
